Organism: Xenopus tropicalis
Source: Alliance of Genome Resources disease annotations
Evidence codes: IEA electronic annotation

Associated genes (33):
- atp2a2 (ATPase, Ca++ transporting, cardiac muscle, slow twitch 2): marker via orthology, IEA based on Atp2a2 (Rno)
- bcl2l1 (BCL2 like 1): marker via orthology, IEA based on Bcl2l1 (Rno)
- birc5 (baculoviral IAP repeat containing 5): marker via orthology, IEA based on Birc5 (Rno)
- cck (cholecystokinin): marker via orthology, IEA based on CCK (Hsa)
- cdkn1a (cyclin-dependent kinase inhibitor 1A): marker via orthology, IEA based on Cdkn1a (Rno)
- dmbt1l (deleted in malignant brain tumors 1 protein like): marker via orthology, IEA based on CD163 (Hsa)
- ednra (endothelin receptor type A): implicated via orthology, IEA based on Ednra (Rno)
- f3 (coagulation factor III (thromboplastin, tissue factor)): marker via orthology, IEA based on F3 (Hsa)
- f7 (coagulation factor 7 (serum prothrombin conversion accelerator)): implicated via orthology, IEA based on F7 (Hsa)
- gpr50 (G protein-coupled receptor 50): implicated via orthology, IEA based on Mtnr1b (Rno)
- gss (glutathione synthetase): marker via orthology, IEA based on Gss (Rno)
- hmgb1 (high mobility group box 1): implicated via orthology, IEA based on Hmgb1 (Rno)
- hspa5 (heat shock protein family A (Hsp70) member 5): marker via orthology, IEA based on Hspa5 (Rno)
- il10 (interleukin 10): marker via orthology, IEA based on Il10 (Rno) | implicated via orthology, IEA based on IL10 (Hsa)
- irf9 (interferon regulatory factor 9): marker via orthology, IEA based on Irf9 (Rno)
- jak1 (Janus kinase 1 (a protein tyrosine kinase)): marker via orthology, IEA based on Jak1 (Rno)
- kit (KIT proto-oncogene receptor tyrosine kinase): marker via orthology, IEA based on Kit (Rno)
- kmo (kynurenine 3-monooxygenase (kynurenine 3-hydroxylase)): implicated via orthology, IEA based on Kmo (Rno)
- kras (KRAS proto-oncogene, GTPase): marker via orthology, IEA based on Kras (Rno)
- lep (leptin): marker via orthology, IEA based on Lep (Rno)
- LOC100494743 (intercellular adhesion molecule 5): implicated via orthology, IEA based on Icam1 (Rno)
- LOC100494903 (intercellular adhesion molecule 5): implicated via orthology, IEA based on Icam1 (Rno)
- LOC100494927 (serine protease inhibitor Kazal-type 1): implicated via orthology, IEA based on Spink1 (Rno)
- LOC108644500 (intercellular adhesion molecule 3): implicated via orthology, IEA based on Icam1 (Rno)
- mdm2 (MDM2 proto-oncogene): marker via orthology, IEA based on Mdm2 (Rno)
- proc (protein C, inactivator of coagulation factors Va and VIIIa): implicated via orthology, IEA based on PROC (Hsa)
- ptafr (platelet activating factor receptor): implicated via orthology, IEA based on Ptafr (Rno)
- serpina1 (serpin peptidase inhibitor, clade A (alpha-1 antiproteinase, antitrypsin), member 1): marker via orthology, IEA based on SERPINA1 (Hsa), Serpina1 (Rno)
- serpinc1 (serpin peptidase inhibitor, clade C (antithrombin), member 1): implicated via orthology, IEA based on SERPINC1 (Hsa)
- serpinf1 (serpin peptidase inhibitor, clade F (alpha-2 antiplasmin, pigment epithelium derived factor), member 1): marker via orthology, IEA based on Serpinf1 (Rno)
- tnf (tumor necrosis factor): marker via orthology, IEA based on Tnf (Rno)
- tnfrsf1a (TNF receptor superfamily member 1A): marker via orthology, IEA based on Tnfrsf1a (Rno)
- vwf (von Willebrand factor): marker via orthology, IEA based on Vwf (Rno)

Further genes annotated to more specific terms (29):
adcyap1, arg1, becn1, btg2, calcb, casp3.2, cd59, ctsb, cxcl2, cxcl8a.2, cxcl8b.2, il1b, il6, LOC100485927, LOC105946938, mif, mmp2, nfkbia, nos1, nos2, pdx1, rela, selp, serpine1, serpinf2,
tacr1, tbxas1, tlr2, tlr9

Disease: acute pancreatitis
A pancreatitis that is characterized by inflammation of the pancreas over a short period of time and has symptoms of severe abdominal pain, nausea, vomiting, diarrhea, fever, and shock.
Identifier: DOID:2913
Parent terms: is a pancreatitis
Child terms with annotated genes: acute necrotizing pancreatitis (33)
